Organism: Homo sapiens
Source: Harmonizome dataset Pathway Commons Protein-Protein Interactions
Set type: interacting protein
Association: protein-protein associations from low-throughput or high-throughput protein-protein interaction data
Measurement: association by data aggregation

Genes (100):
- ACTA2 (actin alpha 2, smooth muscle)
- ACTG2 (actin gamma 2, smooth muscle)
- ACTN2 (actinin alpha 2)
- ACTN3 (actinin alpha 3)
- AKAP9 (A-kinase anchoring protein 9)
- CALD1 (caldesmon 1)
- CALM1 (calmodulin 1)
- CAMK2A (calcium/calmodulin dependent protein kinase II alpha)
- CAMK2B (calcium/calmodulin dependent protein kinase II beta)
- CAMK2D (calcium/calmodulin dependent protein kinase II delta)
- CAMK2G (calcium/calmodulin dependent protein kinase II gamma)
- CANX (calnexin)
- CNGA1 (cyclic nucleotide gated channel subunit alpha 1)
- CNGB1 (cyclic nucleotide gated channel subunit beta 1)
- CPLX1 (complexin 1)
- DES (desmin)
- DLG4 (discs large MAGUK scaffold protein 4)
- DMD (dystrophin)
- GRIN1 (glutamate ionotropic receptor NMDA type subunit 1)
- GRIN2A (glutamate ionotropic receptor NMDA type subunit 2A)
- GRIN2B (glutamate ionotropic receptor NMDA type subunit 2B)
- GRIN2C (glutamate ionotropic receptor NMDA type subunit 2C)
- GRIN2D (glutamate ionotropic receptor NMDA type subunit 2D)
- HSPA5 (heat shock protein family A (Hsp70) member 5)
- ITGA1 (integrin subunit alpha 1)
- ITGB5 (integrin subunit beta 5)
- LMOD1 (leiomodin 1)
- MYBPC1 (myosin binding protein C1)
- MYBPC2 (myosin binding protein C2)
- MYBPC3 (myosin binding protein C3)
- MYH11 (myosin heavy chain 11)
- MYH3 (myosin heavy chain 3)
- MYH6 (myosin heavy chain 6)
- MYH8 (myosin heavy chain 8)
- MYL1 (myosin light chain 1)
- MYL12B (myosin light chain 12B)
- MYL2 (myosin light chain 2)
- MYL3 (myosin light chain 3)
- MYL4 (myosin light chain 4)
- MYL6 (myosin light chain 6)
- MYL6B (myosin light chain 6B)
- MYL9 (myosin light chain 9)
- NEB (nebulin)
- NEFL (neurofilament light chain)
- NFATC1 (nuclear factor of activated T cells 1)
- NFATC2 (nuclear factor of activated T cells 2)
- NFATC3 (nuclear factor of activated T cells 3)
- PLA2G4A (phospholipase A2 group IVA)
- PPFIA1 (PPFI scaffold protein A1)
- PPFIA2 (PPFI scaffold protein A2)
- PPFIA3 (PPFI scaffold protein A3)
- PPFIA4 (PPFI scaffold protein A4)
- PPP3CA (protein phosphatase 3 catalytic subunit alpha)
- PPP3CB (protein phosphatase 3 catalytic subunit beta)
- PPP3R1 (protein phosphatase 3 regulatory subunit B, alpha)
- PRKCA (protein kinase C alpha)
- PRKCB (protein kinase C beta)
- PRKCD (protein kinase C delta)
- PRKCZ (protein kinase C zeta)
- PXN (paxillin)
- PYGB (glycogen phosphorylase B)
- PYGL (glycogen phosphorylase L)
- PYGM (glycogen phosphorylase, muscle associated)
- RAB3A (RAB3A, member RAS oncogene family)
- RASGRF1 (Ras protein specific guanine nucleotide releasing factor 1)
- RASGRF2 (Ras protein specific guanine nucleotide releasing factor 2)
- RASGRP1 (RAS guanyl releasing protein 1)
- RASGRP2 (RAS guanyl releasing protein 2)
- RASGRP4 (RAS guanyl releasing protein 4)
- RHO (rhodopsin)
- RIMS1 (regulating synaptic membrane exocytosis 1)
- SLC17A7 (solute carrier family 17 member 7)
- SNAP25 (synaptosome associated protein 25)
- SORBS1 (sorbin and SH3 domain containing 1)
- SORBS3 (sorbin and SH3 domain containing 3)
- STX1A (syntaxin 1A)
- STXBP1 (syntaxin binding protein 1)
- SYT1 (synaptotagmin 1)
- SYT5 (synaptotagmin 5)
- TCAP (titin-cap)
- TLN1 (talin 1)
- TMOD1 (tropomodulin 1)
- TNNC1 (troponin C1, slow skeletal and cardiac type)
- TNNC2 (troponin C2, fast skeletal type)
- TNNI1 (troponin I1, slow skeletal type)
- TNNI2 (troponin I2, fast skeletal type)
- TNNI3 (troponin I3, cardiac type)
- TNNT1 (troponin T1, slow skeletal type)
- TNNT2 (troponin T2, cardiac type)
- TNNT3 (troponin T3, fast skeletal type)
- TPM1 (tropomyosin 1)
- TPM2 (tropomyosin 2)
- TPM3 (tropomyosin 3)
- TPM4 (tropomyosin 4)
- TSPOAP1 (TSPO associated protein 1)
- TTN (titin)
- UNC13B (unc-13 homolog B)
- VAMP2 (vesicle associated membrane protein 2)
- VCL (vinculin)
- VIM (vimentin)

Gene set: HTR3A
5-hydroxytryptamine (serotonin) receptor 3A, ionotropic. The product of this gene belongs to the ligand-gated ion channel receptor superfamily. This gene encodes subunit A of the type 3 receptor for 5-hydroxytryptamine (serotonin), a biogenic hormone that functions as a neurotransmitter, a hormone, and a mitogen. This receptor causes fast, depolarizing responses in neurons after activation. It appears that the heteromeric combination of A and B subunits is necessary to provide the full functional features of this receptor, since either subunit alone results in receptors with very low conductance and response amplitude. Alternatively spliced transcript variants encoding different isoforms have been identified. [provided by RefSeq, Jul 2008] (NCBI Entrez Gene Database, 3359)
Link: http://www.ncbi.nlm.nih.gov/gene/3359
